Organism: Homo sapiens
Source: Gene Ontology annotations
Aspect: biological process
Evidence codes: IEA electronic annotation; ISS sequence or structural similarity

Genes annotated directly (1):
- EIF2AK1 (eukaryotic translation initiation factor 2 alpha kinase 1): involved in, ISS; IEA

GO term: negative regulation of hemoglobin biosynthetic process
Any process that stops, prevents, or reduces the frequency, rate or extent of the chemical reactions and pathways resulting in the formation of hemoglobin, an oxygen carrying, conjugated protein containing four heme groups and globin.
Identifier: GO:0046986
Synonyms: down regulation of hemoglobin biosynthetic process; down-regulation of hemoglobin biosynthetic process; downregulation of hemoglobin biosynthetic process; negative regulation of haemoglobin biosynthesis; negative regulation of haemoglobin biosynthetic process; negative regulation of hemoglobin anabolism
Parent terms: is a negative regulation of macromolecule biosynthetic process; is a regulation of hemoglobin biosynthetic process; is a negative regulation of protein metabolic process
Regulates: negatively regulates hemoglobin biosynthetic process
